# decoy receptor complex

Organism: Mus musculus
Source: Gene Ontology annotations
Aspect: cellular component
Evidence codes: IBA biological aspect of ancestor; IEA electronic annotation; ISO sequence orthology

A receptor complex that recognizes, binds and sequesters a specific receptor ligand to prevent it from binding to its regular receptor. May be soluble or membrane bound.

Genes annotated directly (6):
- Il18 (interleukin 18): part of, IEA; ISO
- Il18bp (interleukin 18 binding protein): part of, IBA; IEA; ISO
- Il22 (interleukin 22): part of, ISO
- Il22b (interleukin 22B): part of, ISO
- Il22ra2 (interleukin 22 receptor, alpha 2): part of, IEA; ISO
- Tnfsf14 (tumor necrosis factor (ligand) superfamily, member 14): part of, IEA; ISO

Identifier: GO:0140368
Parent terms: is a signaling receptor complex
